Organism: Sus scrofa
Source: Gene Ontology annotations
Aspect: molecular function
Evidence codes: IBA biological aspect of ancestor; IEA electronic annotation

Genes annotated directly (5):
- DAB2: enables, IBA; IEA
- AP2A1: contributes to, IEA | enables, IEA; IBA
- AP2B1: contributes to, IEA
- AP2A2: contributes to, IEA | enables, IEA; IBA
- AP1M2: enables, IBA; IEA

Genes annotated directly: enables, IBA (8):
- AP1G1
- AP1G2
- AP1M1
- AP2M1
- AP3M1
- AP4M1
- PPP1R21 (protein phosphatase 1 regulatory subunit 21)
- STON2 (stonin 2)

Genes annotated directly: enables, IEA (6):
- AP1S1
- LDLRAP1
- AP2S1
- AP1S3
- AP1S2
- HIP1R (huntingtin interacting protein 1 related)

GO term: clathrin-cargo adaptor activity
Bringing together a cargo protein with clathrin, responsible for the formation of endocytic vesicles.
Identifier: GO:0035615
Synonyms: clathrin adaptor activity; clathrin-associated adaptor activity
Parent terms: is a cargo adaptor activity
